Organism: Danio rerio
Source: Alliance of Genome Resources disease annotations
Evidence codes: IEA electronic annotation

Associated genes (1):
- fbn1 (fibrillin 1): implicated via orthology, IEA based on FBN1 (Hsa)

Further genes annotated to more specific terms (2):
adamtsl2 ltbp3

Disease: acromicric dysplasia
An osteochondrodysplasia characterized by autosomal dominant inheritance of severe short stature, short hands and feet, joint limitations, mild facial anomalies, skin thickening, and bone abnormalities including delayed bone age, cone-shaped epiphyses, shortened long tubular bones, and ovoid vertebral bodies that has material basis in heterozygous mutation in FBN1 on 15q21.1.
Identifier: DOID:0111243
Synonyms: ACMICD; acromicric skeletal dysplasia; geleophysic dwarfism
Parent terms: is a osteochondrodysplasia; is a Congenital Limb Deformities
Child terms with annotated genes: geleophysic dysplasia (3)
